GeneRIF Biological Term Annotations
Organism: Homo sapiens
Source: Harmonizome
Statements describing functions of genes distilled from biomedical publications

CHEK2, TP53 (notwithstanding)
SERPINE1, TMSB4X (tbeta4activated)
PTGER2, PTGER3, PTGER4, PTGS2 (eprostanoid)
MBNL1, ZNF3 (znf3; zinc finger protein 3.  (NCBI Entrez Gene Database, 7551))
EIF2B1, EIF2B2, EIF2B3, EIF2B4, EIF2B5, MRI1 (eif2b; A multisubunit guanine nucleotide exchange factor which catalyzes the exchange of GDP bound to initiation factor eIF2 for GTP, generating active eIF2-GTP. In humans, it is composed of five subunits, alpha, beta, delta, gamma and epsilon. (Gene Ontology, GO_0005851))
SUMO1, SUMO2 (sumo12)
JUN, COP1 (cop1cop1d)
IL10, SNAP25, STX1A (mnli)
STAR, VDAC1 (phosphostar)
BRCA1, NOS3, NQO1, SIRT1, SIRT2 (nadnadh)
FLG, TSLP (nonae)
ABCB1, ABCG2 (ko143)
ARF1, CHRM3, F2RL1, TMED2 (arf1dependent)
HSP90AB1, PRKD2 (bazf)
AGT, BAX, BID, GABRE, SCN5A (openings)
SOD1, SOD2 (lcs1)
HDAC1, HDAC2 (rh2s)
MLPH, MYO5A (fexon)
ADRA1A, ADRA1B, AP2M1 (alpha1bar)
BCLAF1, SNCA (ingel)
ASS1, TNNT2 (as1)
GPC3, NKX2-5 (yst)
AR, EPAS1, HIF1A, VEGFA (hiv2alpha)
CCND1, CDK4 (apice)
APOBEC3F, APOBEC3G (apobec3fa3f)
F2RL1, F3 (coupregulated)
AKAP12, TERT, TPH2 (disengaging)
FNBP1, TRIP10 (fbh)
CXCL16, MB, NPPB, TNNT1, TNNT2, TNNT3 (tnt)
IGF1R, PGR (activeigf1r)
